# MP_EXOCRINE_PANCREATIC_INSUFFICIENCY

Organism: Mus musculus
Source: MSigDB 2026.2.Mm, Mammalian Phenotype Ontology

inadequate synthesis and/or secretion of digestive enzymes by the exocrine portion of the pancreas, usually due to loss of acinar tissue from idiopathic atrophy or acute or chronic inflammation, causing maldigestion and malabsorption of nutrients

Members (5):
- Bhlha15 (basic helix-loop-helix family, member a15)
- Eif2ak3 (eukaryotic translation initiation factor 2 alpha kinase 3)
- Pdx1 (pancreatic and duodenal homeobox 1)
- Serpini2 (serine (or cysteine) peptidase inhibitor, clade I, member 2)
- Ubr1 (ubiquitin protein ligase E3 component n-recognin 1)

Exact source: MP:0003335
